Retinal Dystrophies
Homo sapiens, Harmonizome dataset HuGE Navigator Gene-Phenotype Associations

Set type: phenotype
Association: gene-phenotype associations by automated GWAS curation
Measurement: genetic association by text-mining

Genes (25):
EMC1 CFAP410 RHO CRX EYS CFH RGR ABCA4 C1QTNF5 KIAA1549 TIMP3 MT-TL1 RBP1 ADGRA3 PRPH2 CRB1 BEST1 USH2A ACBD5 ELOVL4 RBP3 GUCY2D C3 DTHD1 HTRA1
